HMGA2 (high mobility group AT-hook 2)
Homo sapiens, ChEA3 tissue library, all tissues

Content: genes co-expressed with the factor in samples of this tissue

Co-expressed genes (300):
ADGRL2, IGF2BP3, IGF2BP2, IGF2BP1, LAMC1, MYH10, COL2A1, TEAD2, IGDCC3, SFRP1, WWC2, FZD2, KIRREL1, SPRY4, SEPTIN10, IPO5, GLI2, SMARCC1, PRTG, FZD7, FRAS1, IPO7, SLC38A2, PAICS, RAI14,
HNRNPA3, QSER1, GPX8, YAP1, TRIM71, GPC4, XRCC5, FGFR1, FKBP10, LIN28B, AJUBA, SALL2, SMO, VCL, TRIM24, ITGA2, RCOR2, ADAMTS12, HNRNPA1, SH3BP4, SALL1, CKAP4, NXN, SERPINH1, SEPTIN11,
YES1, NECTIN3, GJC1, HNRNPD, ADAMTS7, CBX1, XPO1, DEPDC1, NT5E, ETV4, ACVR2B, NT5DC2, NAP1L1, LRP6, PXDN, NCAPG, GULP1, LIN28A, GLI3, ITGB1, UBFD1, CCND1, TOP2A, ECT2, KHDRBS1,
KPNB1, PLEKHA8, CALU, SHC1, G2E3, CENPE, LRRN1, SLC16A1, AKAP12, EFNB2, ADGRA3, EIF2AK4, VANGL2, LMNB2, FREM1, TPX2, TMPO, TEAD1, MDK, CKAP5, ASPM, TNFRSF10B, SEPTIN2, TUBB, BMPR1A,
ASCC3, SMARCA1, KIF4A, HMGA1, NASP, CBX2, ZIC5, EXT1, TNPO1, PDIA6, HNRNPA2B1, PTK7, HMGB3, ARHGAP11A, PTPN14, RYK, SPRED1, TMEM97, PAWR, FERMT2, CCDC14, CLIC4, SPINDOC, TCF7L1, SEPHS1,
GINS1, HSPD1, GPC3, KIF20A, FSCN1, CCNG1, NPM1, COL4A5, FRMD6, FXR1, SLC20A1, TJP1, WDHD1, ITGA6, HMGB1, G3BP1, SMARCD1, FIGNL2, CDCA2, SFPQ, ANLN, FN1, CACHD1, DBN1, ACTN1,
ENAH, TENM3, CIP2A, PTPRG, CKAP2L, BCAT1, HMMR, FOXM1, DHFR, SYNCRIP, BUB1B, SEC23A, KIF23, TTK, RAD51AP1, NSD2, ZNF423, NUCKS1, CSNK2A1, ILF3, DEPDC1B, PODXL, TRAM2, ZMYM3, TPM4,
GPR176, HNRNPA0, MAD2L1, SH3PXD2B, KIF11, LAPTM4B, PRKDC, BDNF, CCNA2, PSAT1, MELK, NONO, KIFC1, LAMB1, IRS1, PIMREG, GPC6, AMOTL1, CENPF, PANK1, MATN3, DOCK1, COL26A1, SMC4, BUB1,
DIAPH3, MTAP, HNRNPU, UGGT1, HELLS, CEMIP2, NAV2, HAUS6, FAT1, COL13A1, DCBLD2, SMC2, ARHGAP29, SIX4, CSE1L, VRTN, NID1, JPT2, ZIC2, PPP1CC, KIF20B, CBX5, GLDC, EPB41L2, NCKAP1,
CECR2, LMNB1, EIF3A, RCN1, RRAS2, SKA3, PHF6, CCNB2, CTNNAL1, SUPT16H, RBFOX2, NCAPD2, HSP90B1, SINHCAF, MKI67, PSIP1, EPHA2, FGF5, CDH6, NUF2, SDK2, MAPK6, BCL9, PHC1, FOXD1,
PTPN13, TPM1, DSG2, SELENON, PRPF40A, TMEM158, UBTD2, GBX2, CKAP2, LGR4, KIF14, EML4, POLR3G, USP44, SYDE1, LLGL1, MAP2K6, E2F7, GTSE1, VEGFC, MEST, SEMA6A, TNRC6A, MAP4K4, PTPRK,
EXTL2, C13orf42, CD276, PRKCI, RCC2, NCAPH, PPAT, TTYH3, RAD23B, BCAR1, STIL, SCARF2, DEK, KDM1A, KHSRP, CEP55, NUDT15, TMEM237, SLC39A14, FADS2, TIMELESS, CHD4, SLC7A3, FUS, ARL5B
